Set: SCC-4
Species: Homo sapiens
Database: Enrichr library DepMap CRISPR GeneDependency CellLines 2023
Set type: genes whose CRISPR knockout reduces the fitness of a cancer cell line
Resource: https://depmap.org/

Genes (500):
CNOT2, TM7SF2, OR2T2, FAM25A, TGFBRAP1, CAMSAP2, MYCBPAP, KATNB1, ICMT, PNRC2, SOX15, PPP4R3A, CIAO2A, MRPS7, TRIR, EGFR, NRDC, LGALS9C, CNOT9, PSTK, L3HYPDH, AGAP2, NACA2, CENPF, WDR70,
TAF1D, PSRC1, CCNF, HEATR6, ATMIN, RAB6A, MRPS26, MANF, OGA, RANBP9, SHMT1, CMC1, TUBG2, NDE1, INS, CENPP, PAXIP1, ADAM11, SFTA2, DEPDC1, VPS16, NGLY1, RPL13A, FGFR1OP2, LAMTOR4,
PLEKHJ1, RRAGA, ADRM1, MAP6D1, SEC23IP, UBR5, NUDCD2, TECR, WWTR1, ADAT3, DNLZ, ZFP36L1, C2orf68, CDK6, NISCH, XXYLT1, NASP, TNFRSF13B, ZNF730, C8orf33, ERBB2, PSMF1, NR2C2AP, GFM1, PARD6G,
TEKT2, TUBE1, EIF3L, STAMBP, PRPF39, SLC35B2, SVBP, CACYBP, CCNC, TXNRD1, NPM1, ZNF468, NAA38, CISD3, RPP25L, RAB21, TUFM, KMT5B, MYO15A, RASGRP2, METTL1, CSH2, SETDB1, ARF6, TRNP1,
EFR3A, FAAP20, KDF1, HDAC1, SREBF1, DOLPP1, BRI3, PABIR1, FCGR1A, PARL, EXT1, CATSPER1, HIPK1, DDN, FAF2, INTS4, KRTAP17-1, PTBP1, RBM10, LIN9, USP19, MPRIP, LCE2C, RPL35A, FUBP1,
SHC1, LST1, ALPK3, RAB18, SLC25A1, MRPL47, SCRN2, PROCA1, ASCL5, TRAPPC13, ZNF394, MSL1, C11orf86, SSBP3, EIF5AL1, MT1G, DRG2, FOXO3B, POLG2, GOLGA6D, NCKAP1, SUMO2, FAM117A, ENO1, PRDM10,
YIPF3, CCDC88B, TAFAZZIN, NSUN4, AXIN1, NFRKB, CPAMD8, MICOS10, WASHC3, TRAF3, FOSL1, UBIAD1, STAG2, ODR4, TOR2A, SAMD14, PDZK1IP1, CDK5RAP3, PLAA, OVGP1, HMGN1, BRD1, SIVA1, UBE2S, H3C1,
FLII, OST4, CATSPERQ, SMARCA4, TBC1D28, CCDC12, TRNAU1AP, FASN, ZNF511, KCNJ9, SNRPD3, SPR, UPF3A, ANP32E, VPS45, EPOP, LIN54, SMG8, HOXB9, AIFM1, UFL1, ATP5MG, TACC3, MTMR4, KIF18B,
MCMBP, NSMCE2, LIG1, DIPK1A, MRPS18B, OR4D2, ANKRD49, HUS1, FANCI, DYNC1LI2, UBE2Z, PDCD5, FUNDC2, NT5M, TRAPPC14, IRF6, CNIH2, C17orf58, PPARGC1B, RSRC2, RHPN1, MZF1, WDR26, ATP5PO, JUNB,
SDHAF2, MYO1H, CASTOR2, POC1A, RPRD1B, ATP5MC1, RASA4, RFWD3, RBM4B, ARF1, FIS1, LLGL1, TTC7A, ACACA, ARTN, CTNNA1, ARL6IP6, DPPA5, UBA6, RPE65, GJC3, DDA1, PFDN4, COIL, RRAGC,
MYBL2, ZC3H7A, KRTAP5-3, KLF5, RPL7L1, TRIP13, PPME1, PIK3CA, SEPTIN2, ALX3, PPP6R3, COA3, H4C5, MRPL16, CHUK, RPL6, TUBB4B, STAC2, UBA5, CNOT7, IL36B, AMBRA1, PUM1, RIPK4, THOC6,
RTTN, HEXIM1, NME1, RGPD4, THRAP3, MLX, RBSN, MBTD1, OLFML3, CACNB3, CHAMP1, SINHCAF, RELA, CHKA, SETD2, EEF1A1, KIAA1143, BTAF1, DUXA, SPRR1B, FAM229A, OR1D5, GTSE1, MUC20, VTI1B,
RPS2, SLC33A1, PCNX3, C1D, CLK2, FAM89B, TECPR2, TRIM28, SH3BP5L, SOWAHC, GET1, DRAP1, HOXD13, ARHGEF7, SPAG5, RMI2, SCYL1, UFM1, UBC, UCHL5, ADSS1, DYNLT1, SPACDR, CAPRIN1, TBC1D10C,
HAP1, PLEKHM1, RPSA, VPS8, SRCIN1, LARP4, MRPL19, GIGYF2, CASC3, TEDC2, PDCD6, SPAG9, DAXX, CTNND1, PDK2, USP14, MEMO1, ACSL3, PRR7, GRAP, PITRM1, TIMM8A, SGO2, PKN2, COMMD3,
CC2D1B, SLC30A7, MPO, WFIKKN2, RNF123, BRMS1, NFE2L1, UBB, CHD8, HSF1, MRPL14, EEFSEC, SAP130, NDUFB1, EAF1, SLC25A38, LCN10, TEAD1, VPS52, GJA3, KRT8, NSMCE1, KIF2C, YWHAZ, XYLT2,
PEF1, CMIP, UQCR11, TNPO1, CACNA1G, PEX1, EPN3, CCDC22, METTL15, CFAP276, HAPSTR1, COL1A1, GPR132, CNIH4, DERL2, KCNK7, WDR36, STN1, ITGB1, MT2A, UBE2A, HSD17B10, PRR11, IRF2, TRAF2,
AASDHPPT, RPS10, ALKBH5, MZT2A, ALDOC, NUDT16L1, DNAJB6, PIGH, LCN15, INHBE, CDC25A, KLF16, FOXK1, PNISR, CRTC3, FAR2, FAM50A, MIMS1, KAT2A, BIRC6, RPL23A, RSAD1, LCE1F, MBLAC1, PC,
STT3A, COXFA4, SEPTIN11, ZBTB39, PTAR1, EARS2, POT1, MTF1, MALL, RAB7A, RHOA, PCSK9, IKBKG, HMGXB3, C1QBP, OTUD5, MRPS35, PTRH2, CEP295, GNB2, RNASEH2C, ZNF622, LRRC37A3, TLCD1, ASCC3,
EDF1, MAPK1, NDUFA2, RRN3, LARS2, PDCL, STRIP1, RCE1, SNRNP48, PSMG1, BLTP2, GAB1, TCERG1, KLF17, UBE3D, RBM33, VPS54, ZNF593, SMG1, VPS39, HECTD1, PCM1, DOLK, DPY30, RPL36A,
COG4, MATN1, ABHD17A, HSBP1, RNF151, C1orf122, GID4, BBLN, PLD6, KHSRP, YIF1A, LEMD2, ASPM, RPL15, C19orf25, SLC25A28, IMMT, PLCB3, DDX1, GET4, TMSB10, RPL21, ARID2, RANBP3, BRIP1
